Organism: Homo sapiens
Source: miEAA, NPInter mature

microRNAs (38):
- hsa-miR-1206
- hsa-miR-1279
- hsa-miR-1299
- hsa-miR-136-3p
- hsa-miR-142-3p
- hsa-miR-144-3p
- hsa-miR-148a-3p
- hsa-miR-1537-3p
- hsa-miR-184
- hsa-miR-200a-3p
- hsa-miR-200b-3p
- hsa-miR-205-3p
- hsa-miR-2053
- hsa-miR-21-3p
- hsa-miR-26b-3p
- hsa-miR-27a-3p
- hsa-miR-27b-3p
- hsa-miR-3153
- hsa-miR-3168
- hsa-miR-3169
- hsa-miR-340-3p
- hsa-miR-369-3p
- hsa-miR-374c-5p
- hsa-miR-4280
- hsa-miR-450b-3p
- hsa-miR-485-3p
- hsa-miR-518c-3p
- hsa-miR-532-3p
- hsa-miR-548m
- hsa-miR-568
- hsa-miR-569
- hsa-miR-570-3p
- hsa-miR-587
- hsa-miR-590-3p
- hsa-miR-633
- hsa-miR-655-3p
- hsa-miR-675-3p
- hsa-miR-875-3p

microRNA set: CHL1
